pseudohermaphroditism
Drosophila melanogaster, Alliance of Genome Resources disease annotations

Identifier: DOID:3765
Synonyms: indeterminate sex and pseudohermaphroditism
Parent terms: is a disorder of sexual development
Child terms with annotated genes: persistent Mullerian duct syndrome (1); 17-beta hydroxysteroid dehydrogenase 3 deficiency (2); Leydig cell hypoplasia (1)
Evidence codes: IEA electronic annotation

Associated genes (4):
- CG13284 (uncharacterized protein): implicated via orthology, IEA based on IFA38 (Sce)
- CG31809 (uncharacterized protein): implicated via orthology, IEA based on IFA38 (Sce)
- CG31810 (uncharacterized protein): implicated via orthology, IEA based on IFA38 (Sce)
- spidey (spidey): implicated via orthology, IEA based on IFA38 (Sce)

Further genes annotated to more specific terms (3):
Mfe2, wit, Lgr1
